Gene set: H3K4me3_astrocyte of the cerebellum_hg19_1
Species: Homo sapiens
Database: Harmonizome dataset ENCODE Histone Modification Site Profiles
Set type: histone modification site profile
Association: gene-histone modification site profile associations by modification of histone near gene in cell line
Measurement: histone DNA-binding by ChIP-seq

Genes (2162):
ABCB10, APOC1, ACRBP, ADAM8, CDS1, AGPAT5, ARHGEF40, ATM, ATAD1, ARF1, CC2D1B, ATOH7, CCL2, ABHD6, CDC6, ATP5MJ, ALDH1L1, CASD1, BIRC6, AQP5, CARD16, ATP2A1, CACNB3, CEBPG, BST1,
C18ORF21, C20orf144, BCL2L2-PABPN1, BUB1B, HIKESHI, CCDC57, APOM, BOD1L1, CADM4, BOC, CENPS-CORT, BIN1, CCNB1IP1, CEP290, ARL2BP, BLVRA, ADAM9, ALG10B, ALDH9A1, ANXA5, ALDH2, C5orf24, BIRC5, ACP2, CAPZA2,
ADRB1, PGCKA1, ACO2, CALU, AMIGO3, CD40, CASZ1, BUD31, CCAR2, CABIN1, CAPRIN2, POPDC1, AMACR, CD34, AK3, ABCC6P1, ACTN3, ALKBH4, CCKBR, ADAMTS9, HROB, AMDHD2, KYAT1, C1QL3, ADAM32,
ACVR2A, ATOH1, BEND4, ARMCX5, BGN, BCAP29, AFAP1L1, ABHD17A, ABCG2, BTN3A3, CFAP206, CBS, ATP2A3, DEPP1, BCL3, ANKRD10, C1orf74, ATP12A, BMERB1, CAP1, CDH13, ANO10, CADM3, CCDC66, CENPC,
ARMC5, AGPAT1, MTNAP1, CCDC106, BCR, ADAMTS8, CEP295, AHSA2P, ACAD11, ACAP2, AKR1E2, ANP32E, BHMT, ARL8B, AJM1, CDK9, ACADS, ACAP3, C1QTNF2, ANAPC15, CAMSAP2, CACNA1C, ADPRM, AP4B1, CCNB1,
HDIP1, ARSJ, C2CD5, ADCY3, ANAPC13, CCT6A, ABCD4, ATP13A1, AFF1, DRC2, ARHGEF26, ANKRD36B, ANKRD35, C21orf58, BTN3A2, ANAPC4, C22orf23, ATP1A3, DEUP1, AMER1, ANO6, CDKL5, CSTPP1, BIRC2, C3orf52,
ANP32B, POLR1G, BAG4, AGBL5, ABI2, ACD, C20orf96, AQP4-AS1, CENPE, CCNA1, ANKRD46, BRCA1, BCS1L, BTN3A1, CFAP418, CALB2, CCDC175, B3GALT4, BIK, AP1B1, C4orf33, ADNP2, AKAP13, CCNT1, FAAP24,
ACTL6A, ADAM22, AADAT, ADAMTS17, BABAM1, HOATZ, ANAPC11, CDC27, CDK2AP2, MRNIP, ADAMTS7, AHCYL1, CDK5RAP1, CFAP299, CASP8AP2, ALG6, ARL2-SNX15, CENPW, APBB2, ARL5A, BBS7, BATF3, CAMK4, ACAA2, ASTE1,
ANKHD1-EIF4EBP3, ANKRD30BL, ATP11A, ADCY9, C19orf73, ATP1B1, CCT2, BTN1A1, CCDC97, LINC02913, HAPSTR1, BMP6, CCNI, ATRIP, SVBP, CADPS2, SPMIP4, ABHD14A-ACY1, ACVR1C, ACAD10, BBS2, ODAD2, ACSS2, ATP6V0CP3, CEP57L1,
BRMS1, C21orf91-OT1, ALKBH2, BEX1, AZI2, BRK1, RTRAF, ARHGEF28, ARL6IP1, CCDC74B, ARL4C, CENPU, ACADSB, ALG3, MAPDA, ARHGAP12, C3orf18, CAPN10, RMC1, ATR, AAMDC, ILRUN, CARS1, BEND3, CCDC85A,
ADAMTS15, CCDC157, CBX2, ANKMY1, ASPSCR1, CDC42BPA, ANKRD28, CDC42, CELSR1, CDK11A, BTBD1, ATP5F1C, C1orf56, ALYREF, CCDC185, CACNG8, CCM2, C6orf118, ABCA7, ASF1A, ANKRD18A, FERRY3, ADAMTS9-AS2, CDC25B, APLP2,
MIR1915HG, CPLANE1, ACTC1, ATP1A1-AS1, CENPH, C12orf60, CAHM, AACS, BORA, ASCC3, VPS50, ARL9, BCL7A, ACTR3B, AIMP1, CEBPZ, BAK1, CDHR2, ANKRD34A, ALOX5, CCNJ, ATP6V1C1, APEX1, DNAI7, AP2M1,
ADAMTS3, AFTPH, ARHGAP5-AS1, ADCYAP1, ATF2, CDKN2D, CFAP119, ABCB4, C22orf39, BCAS4, BNIP2, B9D1, APBB1IP, ALKBH8, ATP8B1, CDKL1, ADAM33, CCSAP, ARHGAP5, BBIP1, ACOT7, CD109, ANKRD9, ACADM, FAM174C,
CACHD1, BAZ2A, ARVCF, BEND6, CDC14A, ACSS3, CDC25A, C1QTNF4, ATRAID, C1orf35, CLMB, RIOX1, ADRB2, CALCOCO1, APOBEC3F, ARHGEF7, ATG14, BNC2, YJU2B, ANKS1A, CALM3, ARGLU1, BRSK2, AK8, ACER3,
AK7, ALDH7A1, BOK, ARMH1, ADPGK, ADM2, BRAP, BUB3, AJUBA, CCR10, ATMIN, ACBD3, MISO1, ARMCX2, ARL16, APPL2, AURKAIP1, PEX39, AGPS, ACIN1, ARRB2, ABHD12, ALG9, CACNB4, CDH6,
SELENOH, CCDC127, ATP6V0E1, AXIN2, ANKRD20A3P, AIRIM, BRD1, ANO3, CCNK, B3GAT2, CDYL2, ADAMTS5, ATIC, BTD, ADAM19, ANKK1, CCDC42, BLVRB, ADD3, B4GALT6, CDK5RAP3, AGO2, ATP1A2, BRD8, CASC15,
ARHGAP10, CARS2, CAMK1, ACTR3, AXDND1, CCDC89, ARHGEF26-AS1, ABCB6, ARHGAP22, ARID5B, C1S, ANKRD33B, AK4, BTBD19, ANKRD20A2P, CEP112, BAP1, AKR1B1, C3orf36, ABI3BP, CDK11B, ADORA2A-AS1, CCNC, ACP1, CASP3,
BCO2, BYSL, CCDC126, CBX4, CEMIP, CC2D2A, ARFIP1, APOL6, AGK, ARRB1, CDKN1C, MOSMO, AKR7A3, TLE5, ANKRD34B, BMS1P1, AMPD2, C6orf132, AASS, CAB39L, AURKA, APAF1, AKAP8L, CAND1, CCT7,
ARHGAP6, BPTF, CBR4, APP, BCL2L1, BCL11B, B3GNT5, BRWD3, C9orf72, CA11, CBX7, ADARB2, ACSS1, C2CD2, NDUFAF8, ARL6IP6, ANXA6, ANKFY1, BTG3, ACTRT3, ASAP1, AGA, ABHD4, C4orf46, TIMM29,
ANKRD11, BRPF3, BEGAIN, ABHD13, ODAD3, CCDC93, AVPR1A, C2CD3, ANKRD20A4P, AKR1A1, CDC7, CD63, C16orf86, ADAMTSL1, CCDC15, ACTR1B, CD46, C8orf44-SGK3, ABHD2, CCDC38, CYREN, BIVM, CD9, ANKRD20A8P, ADAM17,
CASP4, C15orf40, BPHL, AHCY, CCDC71L, CELF1, ARRDC1, AP5S1, ATP6V1F, ATOX1, BBOF1, AR, HDHD5-AS1, CDK5R2, ACOT2, CEP164, C11ORF48, CDC23, ADAMTS20, AEN, AGPAT4, CCNL2, C1orf198, CCNE2, ARL6IP5,
CCDC28B, AIFM3, AGAP1, C1orf87, CD99L2, CEP41, APBA3, BTBD6, ACBD5, ABCC6, CDC25C, CCDC88A, CCDC140, AFG3L2, ADAR, CDCA7, ACBD7, ALPL, KYAT3, REX1BD, CCNJL, AGMAT, APCDD1, APOBEC3B, CACNG4,
ANKRD50, BRI3BP, APPL1, C7orf25, ANK3, C10orf67, C2CD4C, CD59, C12orf42, ODR4, BLOC1S5-TXNDC5, ATP6V1A, BANF2, CD274, ADAMTS12, CD38, ARFRP1, CBARP, ATAD3B, CDKN2B, PGGHG, ARIH2, ARHGAP31, CDKN1B, ACLY,
AOPEP, ARCN1, ABCA5, ZNG1E, CALHM2, NAXE, ABCD1, AMOT, CAMK2G, ALG10, ARL14EP, DIPK2A, CAMKMT, AGBL4, CELF4, CDH2, AARSD1, ATP5F1E, BZW1, AHDC1, ADCY1, CASP2, MICOS13, CCDC39, ASXL3,
ACE, AMZ2P1, CD24, BTF3L4, AMOTL1, ACSL4, CCNG1, CENPT, ADH5, CDH3, ACYP1, CCDC136, RIMOC1, BAZ2B, CFAP68, CCDC13, ABHD18, VPS35L, CEP44, BCO1, BLMH, ARK2N, CCND1, CDKL2, AKAP8,
BRCA2, ATP6V1D, TOP6BL, ARL5C, CDH11, ASCC2, ADAMTS10, CADM2, AVPI1, CABP7, CCDC148, ASB1, ABCD2, ANO2, ARHGAP23, CAT, ABL1, ARMCX6, AAAS, CIROZ, ASAH1, BEAN1, CEBPB, C17orf75, ARHGAP44,
ARHGAP4, CIMIP5, AGO3, BCKDHB, BCKDK, ANAPC10, CENPL, CBX8, ALAS1, ARV1, BRI3, AP4E1, FSAF1, CDC37L1, AAR2, ATP5MG, AFAP1L2, CBFB, ANKRD52, ASB7, AFF2, CENPS, CCT5, CASC3, CBLN2,
CDK16, INSYN1, BIRC3, ATP6V1H, BCL2L11, ARHGEF10, ALDH1A2, CCDC186, CCBE1, CBX6, ANKAR, ANKRD31, C2CD2L, ARHGAP29, CCSER2, CCDC24, CDH15, ATP6AP2, ARHGAP18, SHFL, ATL3, CDK5RAP2, CDIPT, ASXL1, ARHGAP20,
CCDC81, ARL1, ACKR3, CDK6, ANKLE2, CARINH, C1D, BTBD9, ABHD17B, ALDH5A1, ARF6, ARRDC4, AEBP1, CALM1, BRIX1, ATP6V0A1, AKR7L, ATAD2, CDH5, AP1AR, ANKRA2, ASH2L, ARID3C, ANOS1, ARHGEF18,
C1orf21, ASIC1, S1PR3, ANKHD1, CCDC62, CCDC169-SOHLH2, ABHD5, C1QTNF1, BLOC1S1-RDH5, ABI1, ADAMTS18, ANKRD42, CARNMT1, ATP5F1A, ARMCX5-GPRASP2, CENPA, PRMT2IP, ATP5PF, CDPF1, ACTB, ANAPC2, C9orf163, ASB3, CFAP77, CDCA8,
CDKL4, ALKBH3, BRINP1, CDH18, B4GALT3, C6orf62, AANAT, C18orf54, ADGRG6, ZFTA, C1QL4, CEND1, CACNB2, BRD7, ARAP2, ALG2, AKR7A2, ADRA1D, ADRA2B, CALCRL, CFAP65, ANKRD26, BMPR1A, ADAMTSL4, CCDC107,
CFAP184, B3GNT8, BRMS1L, ATP5PO, ARL4D, AQR, CENPK, AMD1, C8orf58, AMZ1, C6orf120, AVPR1B, ANKRD54, ALDH4A1, RUSF1, CFAP276, ANKEF1, BORCS6, ADIPOR2, ARHGAP1, BLOC1S1, AGGF1, CCDC184, CDC42EP4, CC2D1A,
ANG, B3GLCT, C2CD4D, TRIR, NCBP3, C10orf53, AMT, AKR1B15, ARMCX3, BARHL1, CDK18, AHSA1, ARL3, ASXL2, ATP6V1G1, ATXN7L3, BTG4, CD160, ADAMTS19, CCT6B, BLOC1S5, ACTR8, AP3M2, ARL2, ACAD9,
BACC1, CAV2, CANT1, BZW2, AP1G1, APEH, RBIS, CDCA7L, CDC123, ATE1, BCAP31, CEP15, CDR2L, BCL10, AHCYL2, APEX2, CDK12, ABL2, CELSR2, BMPR2, ABCC4, B4GALNT2, ACOT1, ATP9A, ATP5MC2,
C11orf71, ATF5, NAXD, CDC73, CENPI, CLBA1, ARHGEF11, CASP7, RMP64, ATAD3A, FAAP100, CCDC110, LINC02908, APRT, ATP7A, CCDC6, CCDC137, ATG13, AKIRIN1, ABCA17P, C19orf25, BTN2A3P, ACYP2, ATP1A1, ART5,
AUTS2, CBX3, GRK3, BDNF-AS, ASRGL1, C19orf44, ARAP3, ANKRD37, CA13, QTGAL, AK5, ARL5B, BEST4, ANAPC7, RLIG1, ADGRB3, ANKS6, CD164, BAG1, ARSK, BNIP3L, ARRDC3, MTRES1, ARFGAP1, ACAT1,
CCS, C19orf48P, ADM, ALOXE3, ACSF2, BCLAF1, ABHD10, C6orf52, BTN2A1, ANK2, ARMC1, C17orf100, CBL, ANKRD6, AGBL3, ATPAF2, CCDC169, ARMH4, AHNAK, B4GALT7, ACTMAP, ADAMTS16, CD1D, CCDC28A, ANKRD13B,
CCDC112, ARIH1, ARHGEF10L, AUP1, ACP6, CDRT15P3, EPOP, ADAT3, ASH1L, AKIP1, AMPH, CAGE1, CCDC47, BTBD7, BDNF, ARPP19, ABTB2, ADNP, BEX4, ADGRA2, ACSL3, CDH12, ADISSP, AP2A1, BBS12,
BHMT2, ATP6V0A2, MAIP1, ATP6V1B2, BNIP3, AGPAT2, ANXA2R, C11orf65, SPINDOC, C9orf50, ADPRH, ARHGEF1, CAMKK1, CAPN1, CCDC178, CCDC124, C19orf12, ARHGAP42, ASB6, BCDIN3D, ANKRD39, C9orf78, AKT1, AGTR1, ARID2,
ARNT2, DORIP1, BLCAP, FIMP1, ARPIN, C4orf36, CCDC80, ASTN2, AMER3, CDNF, LINC02693, ATXN10, AK9, BICD2, ALG14, ATF7IP, TMEM121B, ATG4D, APBB3, CDS2, EMSY, ADSS2, CASC2, CCDC78, ARHGAP11B,
BACE1, C22orf46P, ABCA1, BBS10, CENPQ, ATG16L2, ABCD3, ACAD8, ALDH6A1, ASAP3, B4GALNT3, CALY, CACYBP, ARHGEF3, CCDC34, ATP5F1D, BRINP2, ANKRD36, CCNYL1, COXFA4L3, C1orf94, BCKDHA, C9orf43, ARID1B, AIFM1,
INTS13, AP3D1, ECRG4, CAPNS1, CCSER1, ANKRD18DP, DOCK8-AS1, BRWD1-AS1, SMIM29, CARF, BCHE, CFAP263, CAND2, ATP10A, ANKIB1, BDH2, CCDC142, AMIGO1, CEP250, STMP1, ADAMTS6, BAHCC1, CCDC43, TRAPPC14, TMEM266,
ABLIM2, CCDC121, ABLIM3, CFAP20DC, ADAM15, ARHGAP24, CA12, CBLN1, ADRA1B, BARHL2, VSIR, ACSL1, BHLHE41, ADAMTSL5, CD151, ATP6V1E1, C8G, AK2, BANP, APCDD1L, AMPD3, AGAP11, ARMCX1, ADRA2C, BCAM,
CCDC9, B3GALT6, BFSP1, CBFA2T2, AVEN, B4GALT4, ARSL, BBC3, CCDC171, AUNIP, CDK5, ANKRD49, CCP110, BRD3, BAIAP2L1, ARFGEF2, CFAP95, ARMC6, CACNA1B, CCDC59, ATP6V0B, EPCIP-AS1, AMN, ABTB1, MYG1,
CA5B, ANGPTL4, AIF1L, APLP1, ARHGDIA, CACNB1, PEAK3, AGAP3, BNC1, KNL1, CEP152, CBY1, AASDH, CEP19, CAPS2, C3orf70, C12orf56, ARMC7, C9orf40, AIDA, C14orf93, BARX2, HPF1, ADGRA3, RTL10,
ATP5MF, CCDC170, ATP7B, B3GNT2, ABCB8, BCAR1, CALB1, ANK1, ADHFE1, CCDC167, ADAT1, ACOT8, TMEM268, B4GALT5, ZNF22-AS1, FBXW10B, MIX23, ARPC4, CDC40, APPBP2, ANKLE1, ACSF3, FNDC11, AGPAT3, CCDC150,
C1GALT1, CALR3, CDCA2, CCDC51, CENPP, CCAR1, TRMO, CAMK2B, FAM241A, ASNSD1, CCDC69, DNAAF9, ACACA, ANKRD13A, CDIP1, AVL9, C17orf58, ABT1, CARD8, BARD1, BBS9, ASTN1, CDCA4, CACTIN, ANXA11,
DCPH1, ADGRL1, AMN1, ALDH18A1, ATXN8OS, AGTRAP, ACTR5, AREG, C1QTNF6, AP5M1, BAMBI, ANKS3, ALDOC, BBS5, CCDC146, CCNO, BHLHE22, ATXN2L, ATP5PB, C7orf57, ALG11, ARMCX4, BOK-AS1, ANKRD53, ABHD17C,
C11orf58, BMP5, BMPR1B, ACCS, ARF4, ANXA7, CCDC63, ARPIN-AP3S2, TEDC1, ARNT, CACNA2D3, APOO, CDK2AP1, ADD1, CD81, B4GALT1, BANF1, CCDC86, CACNA1A, ADPRS, CCDC87, ARID3B, CD14, ARID5A, CEP126,
CCDC159, ANTXR1, CABCOCO1, C1orf54, CCDC12, CEP104, BRIP1, CCDC74A, CD302, BMPER, CARM1, ARHGAP19-SLIT1, ARPC1A, BRAT1, AHNAK2, BOP1, C11orf24, CALM2, ATP8A1, ALCAM, MTRFR, CAPN7, ATP8B3, BAZ1A, CACNG6,
ACER2, CDC20, BEND5, ALS2, CENPN, ARF3, ANPEP, CDHR1, AXIN1, C2orf69, BTAF1, ATL1, ADGRF3, CASP9, ATP5ME, ARID4B, ANKRD36BP2, ADARB1, BAZ1B, NOPCHAP1, ZNG1B, C10orf95, ADAM11, CAP2, ACOT9,
ACTR6, CFAP161, BCAR3, ABHD14B, ARSI, TMEM132E-DT, ALS2CL, BDKRB2, ABCC1, NICOL1, CABLES1, UQCC6, ARHGEF25, AKT1S1, ANO5, CAMLG, TSLIG2, CCDC68, ACTR10, RPP38-DT, ACBD4, ADORA1, PAXX, BORCS7-ASMT, ADGRV1,
RAB5IF, COQ8B, ANGPTL1, AASDHPPT, CCND2, MACIR, C1GALT1C1, CELF5, AXL, ASPH, ADCY5, ACO1, CCNB2, CFAP97D1, AHI1, C1QBP, PAK6-AS1, CDO1, INAVA, BCL2L2, APC, BCAS2, ATRN, B3GAT3, CCDC102B,
ANKRD13D, ALDH1B1, ARMC10, ACOT4, CCNF, ANTXR2, C2orf76, AGTPBP1, LINC03042, TMEM267, C5orf15, ATF3, ARL6, CCDC85C, CA8, KCNJ5-AS1, AP5Z1, ARHGEF5, ATP6V0D1, BABAM2, C14orf132, ADCK1, GOLM2, ADCK2, ADGRD2,
BNIP1, ABCG4, C1orf52, CCT8, ACADVL, ARMC2, CDK19, CDKN2A-AS1, TWNK, BCL2, CCT6A2P, B4GALT2, C16orf46, AMER2, POPDC1-AS1, AP3B1, ADAM10, BOD1, BOLL, CABP1, SNHG32, CATSPERG, ADAM12, CATSPERD, ATG5,
BUD13, AGO1, CEP57, CCDC180, BPNT1, ARFGAP3, CEP55, CHCT1, AGO4, ABRACL, BMP3, AKAP12, ALDH16A1, C8orf82, ACADL, AFF4, ATG12, BAD, LRMDA, CENPF, ARHGEF16, ALG5, ADGB, AP3S1, CCT3,
ARHGDIG, AIMP2, CDKN2C, ATG2A, C5orf22, CDC20B, CANX, ANKRD12, C1orf53, CCDC77, C11orf91, CCDC40, AMDHD1, ABHD1, AP3S2, ATP13A2, AMFR, AARD, C1orf50, CEP350, C8orf34, ERG28, ABCB9, APOE, C1orf174,
AREL1, ATP10D, BMI1, BMP7, C3orf80, CAMSAP1, AUH, BROX, AATF, ADK, CDK4, CFAP300, ATXN7L1, AHSP, ASCC1, AGRN, AGBL2, ACTR2, C19orf53, CASP6, ATG4A, BCL2L13, GPRASP3, ANKRD29, CCDC82,
CD47, ALAD, C1orf220, ABCA2, BAHD1, BMP8A, ARFIP2, LIAT1, BKGD, BID, ADIPOR1, ARID3A, C1QL1, METTL26, CDKN2AIP, SLF1, CCT6A3P, SLIRP-OT1, ACOXL, BDP1, C8orf33, CZIB, ARPC3, ABCC6P2, ADRM1,
ABCF2, B3GALT2, ATP2A2, CD83, ABCA8, BBS4, ADORA2B, AOX1, BCL11A, C2CD4A, ASL, API5, CALCR, ARL6IP4, CALCB, C11orf96, CCDC144BP, C5orf52, CENPO, CCDC83, AMZ2, ALKBH6, CRYBG1, CADPS, CDK13,
C1RL, ANKZF1, CCND3, APOBEC3D, CELF6, CAPG, BHLHA15, ANKRD16, ARFGAP2, ATXN7L3B, ALKBH5, BCL7B, CFAP210, KICS2, CCDC134, CACNA1D, CENATAC, APOLD1, C21orf91, CDC45, CDH24, ANAPC5, ATP8B2, CBLB, CACFD1,
CDC42EP3, CDCA5, XTBD1, ARL13B, CA2, BFAR, AAMP, BSPRY, CACUL1, ANKRD45, BLZF1, ACOT12, ADCK5, TMEM250, CENPM, CDK1, SPOUT1, CACNA2D2, ATP5PD, ADAMTS14, BAX, CBX5, CENPB, AGL, CDH23,
BICDL1, PCOTH, CCDC90B, CDKAL1, ADAP2, BMS1P4, ADGRL2, CARD19, ASPHD2, SHLD1, ANO8, CAPN5, ATF7IP2, CACTIN-AS1, C14orf39, C12orf43, CCDC14, CDC42EP2, ARL10, ACTG1, ALDH1L2, CCDC160, ARSB, CCNDBP1, ARL8A,
C6orf141, BMAL1, AURKB, CEP162, ATG10, CBR3, CASKIN1, ATAD2B, COQ8A, IHO1, ATAD5, BCAT2, ABHD11, ATF6B, BICC1, ANKRD27, CDH7, BCAS3, CDC16, CDC26, DNAAF19, BSCL2, JHY, BSG, CATSPERE,
CDC42BPB, CCDC18, AGFG2, ZNG1C, LINC02875, CD2AP, ACTA2, CDK8, ALDOA, CFAP410, CAMKV, APLN, CABYR, BLOC1S6, ARMH3, BOLA1, CCDC117, BCAN, CC2D2B, ANLN, ATG16L1, C15orf61, ATP5IF1, BAALC-AS2, AFMID,
ARHGEF39, ADO, CEP120, CCDC85B, CHLSN, ADAMTS1, ANAPC16, CCDC61, CAMK2D, ABAT, SPRING1, ANKMY2, C11orf68, ANKH, ADAT2, CDC42EP1, ARRDC2, BET1, GPAT4, SPACA9, ARTN, ACSL6, CCDC25, CCNG2, BET1L,
ADRA2A, CEBPA, C1orf122, CIMIP6, AP1S2, CASKIN2, ATG3, SAMTOR, VMA22, CCDC71, ACTR3C, ARHGAP17, ASF1B, CCT4, BAG3, BLOC1S3, PIERCE1, BUB1, CCDC7, BMF, ATF1, ARHGAP33, BRF1, BMP2K, DMAC2,
ANKRD17, ALDH1A3, CEP135, CALR, CABLES2, CBLL1, ACVR2B, CDKL3, ATP8A2, ARHGEF37, BAALC, ADCY8, C2CD4B, ATP6V1C2, AP2B1, AKAP9, CCNE1, BRD9, ACTN1, ANXA2, ATP5MC1, ADGRB2, AIG1, CCDC3, BACE2,
ARL4A, ANKDD1A, CDKN3, AHCTF1, ASAP2, BBLN, CD44, ADGRL4, AKIRIN2, ATL2, ARG2, AAK1, B3GALNT2, CCDC8, ANKRD20A5P, CAMK2N1, ANGEL2, ACTN2, ARMC8, ARFGEF3, CCDC181, ANP32A, ACBD6, ALKBH1, ADAM23,
ATP6V0C, CBX1, AFG3L1P, ARRDC1-AS1, CD276, BTRC, APOOL, ALG8, ARPC1B, ABHD15, ABHD14A, BRF2, CADM1, DGLUCY, PRXL2C, ASB13, ATP5F1B, ABCC5, ANGPT2, BEX5, STUM, ARPC2, GATD3, CCDC9B, BTC,
CCNT2, ADAMTS2, ARSA, ABHD3, ARFGEF1, BOLA3-DT, ANKRD40, AMMECR1L, ASCL1, DNAAF8, ATG4C, CAV1, BORCS7, ARHGEF2, DMAC2L, ADAP1, CDC42EP5, ACAT2, CCZ1B, AGFG1, CDKN2B-AS1, BBX, CENPBD1P, ABCB7, APH1B,
ATP2B2, BSDC1, BCL7C, C18orf32, ADCY2, ATP6V0E2, C8orf44, AP4M1, C8orf76, CPAP, AP2S1, ATP2B4, CACNA2D1, APMAP, NOCT, FIRRM, AAGAB, BCL6, C1R, BRINP3, ACOT13, SNHG28, CD320, CCNI2, CATSPER2P1,
AP1S3, BHLHE40, INTS15, ASNS, CARD10, BASP1, ADSL, C17orf107, CD58, ABCC3, B4GALNT1, BLOC1S2, CDCP1, BTBD2, PALM2AKAP2, AQP3, C12orf75, APOBEC3G, BCCIP, DEMA1, ANGPTL5, C14orf119, C9orf85, CEMP1, APOBEC3C,
AP3M1, ANKRD44, ACOX3, ALMS1, CASK, ABTB3, ATXN7L2, CELF2, CASR, CCDC144CP, PHAF1, CIMIP2C, GRK2, C6orf89, WDCP, ATP1B3, CA5BP1, ANKRD30B, CENPV, ALDH3A2, ADGRG2, CD55, CAAP1, ACAN, CACNA1G,
C3orf62, CCDC152, ARHGEF9, CD200, ADCYAP1R1, ABCF3, BRSK1, CDADC1, ADA, CD8A, CDCA3, TEDC2, ARHGEF17, C2orf42, ARC, CELSR3, BMP4, C2orf68, CD70, CD2BP2, APBB1, BEX2, ADI1, GET3, ANXA1,
AARS1, ATP11B, BCOR, CCDC163, CDC14B, BRWD1, CBR1, BMS1, ANKS1B, CAPRIN1, CEP170, CAB39, BRAF, ANGPTL2, CDK5R1, ABHD8, ANO1, APTX, AP4S1, CEBPD, ARPC4-TTLL3, FAM241B, AZIN1, CCNL1, BAIAP2,
BCL2L12, CAMKK2, CD72, CDK17, ATG4B, C5orf34, ATG101, BCAT1, ASS1, ARID4A, BECN1, CCDC138, BSN, ARHGAP40, CAMK2N2, BCL9, C1orf216, BAG2, BAG5, AP2A2, ARAF, B2M, ATOH8, ATF6, CARHSP1,
ALKBH7, CFAP100, C8orf48, APH1A, ATRX, CCDC22, CDC42SE2, CALCOCO2, AKAP11, BTBD3, AKTIP, BMAL2, FAM120A2P, B3GNT7, CAST, AP3B2, WASHC3, ATP5MC3, AIFM2, CDK20, ARHGEF12, BCL2L10, CCDC88C, CDC42BPG, BLOC1S4,
APOL2, CDH9, CDIN1, AIP, ARPC5, QNG1, CDK14, BRPF1, ABCA11P, CA9, CDR2, CCNH, ANKRD24, CDH8, BTF3, CDV3, GON7, C1RL-AS1, ADM5, CDC5L, AQP11, ATN1, AP1M1, CDON, FMC1,
ADD2, AZIN2, BTN2A2, CAMK1D, MEIOC, CDH4, ASB8, C3orf38, CCDC102A, CA7, CDKN2A, CCNA2, ARHGAP21, ALK, BRME1, CAMTA1, CCDC174, YJU2, CBX3P2, CDT1, SGF29, ANO4, CFAP298, CDC34, BIN3,
CD248, AEBP2, ALX1, ZNG1A, APIP, BBS1, C19orf47, C1orf115, ADRA1A, C10orf88, CCPG1, AARS2, ASPHD1, ADSS1, ARID1A, B3GNT4, ANKRD18B, ARSD, ADIRF, CDK10, B9D2, ATP6AP1, ATXN2, ATP9B, CBLN3,
CAPZB, C1orf159, ANGPT1, ACY1, ARMC3, BMP8B, ATF7, CEP170B, ACAA1, BTBD10, ARPC5L, AP1G2, ATXN3, CDC42SE1, CDK7, B3GNT1, CEP192, ATP1B2, B3GNT9, ANAPC1, IFTAP, ACTR1A, CCDC32, C2orf15, AHR,
CAD, ACVR1B, LTAP1, AMOTL2, ALG1, LINC02897, ATG7, ODAD1, ACOX1, C11orf87, ATP6V1G2, ATXN7, ANGEL1, CCDC122, ATXN1L, NKAPD1, APBA1, ANKRD63, CAMSAP3, AMIGO2, ARHGAP26, BICD1, ALG13, ABCA3, BCL9L,
BANK1, BPGM, ASAH2B, CDAN1, ACSM3, BTG2, B4GALNT4, CA3, BMP1, BSN-DT, AKAP7, CDH10, CAMTA2, AFAP1, ANKRD13C, C12orf57, A4GALT, B3GALNT1, CYBC1, ARMC9, ADGRE5, ATG2B, APLF, CCZ1, CALD1,
AKAP5, ARL15, AKAP1, AS3MT, ATG9A, CEP131, ATPAF1, BMP2, ASGR1, ARHGAP11A, B3GAT1, CDK2, ABCE1, LY6S-AS1, ATXN1, ASPM, ARF5, B3GALT5-AS1, ALG12, AP1S1, CALCA, BACH2, ARIH2OS, BTG1, ARHGAP19,
ARAP1, ACTL10, GPAT3, AKT2, AK1, ADCY6, ACTN4, ATP5MF-PTCD1, YWHAH-AS1, CCDC50, AKAP10, CAPZA1, ACVR1, CCDC92, IRX2-DT, ABCC10, ASB16-AS1, CD82, BOLA3, MCUB, BRCC3, APOA1, C5orf63, BLM, BTBD8,
CDC37, ATF4, COA8, ANXA4, ANXA3, RNF32-DT, ATRNL1, CFAP90, CAPN15, ACVRL1, ACHE, C16orf95
